Gene group: U5 small nuclear ribonucleoprotein
Species: Homo sapiens
Database: HGNC gene groups
Description: The U5 snRNP complex is involved in pre-mRNA splicing events. Of the six U5 snRNP-specific proteins, three are NTPases. DDX23 and SNRNP200 are members of the DEXD/H box family and EFTUD2 is the sole GTPase identified in the spliceosome to date. The NTPases of the U5 snRNP are involved in the critical switch in which U1 is replaced by U6 at the 5 prime splice site. References: PMID:15506927, PMID:28515276, PMID:28561026, PMID:34131137.
Identifier: HGNC group 1503
Parent terms: subgroup of tri-snRP complex; subgroup of Minor spliceosome
Child terms with annotated genes: Sm spliceosomal proteins (SNRP) (8)

Members (10):
TXNL4A, CD2BP2, DDX23, RNU5A-1, TSSC4, EFTUD2, PRPF6, PRPF8, SNRNP200, SNRNP40

Further genes annotated to more specific terms (8):
SNRPE SNRPF SNRPD2 SNRPB SNRPD1 SNRPN SNRPG SNRPD3
